Organism: Saccharomyces cerevisiae S288C
Source: Gene Ontology annotations
Aspect: molecular function
Evidence codes: IDA direct assay

Genes annotated directly (1):
- RCN1 (Rcn1p): enables, IDA PMID:10887154

GO term: protein phosphatase 2B binding
Binding to a protein phosphatase 2B.
Identifier: GO:0030346
Synonyms: calcineurin binding
Parent terms: is a protein phosphatase binding
